Organism: Homo sapiens
Source: ChEA3 tissue library, brain
Content: genes co-expressed with the factor in samples of this tissue

Co-expressed genes (300):
TXNL1P1, NDUFB8P1, RAG1, EYS, RP13-977J11.5, TNFRSF9, LDHAL6CP, HTN1, IKZF3, USP8P1, C5AR2, CTCFL, TCF23, CTD-2554C21.2, PDE6A, KIR3DX1, ZC3H11D, SACK1F, REXO1L1P, RP5-1000K24.2, CSNK1A1, RDH16, ARHGAP15, HTRA4, CNOT9,
TCAF2, SRSF6, ZNF969P, CASP10, RP11-153M7.3, SHISAL2A, RP11-307A17.2, EIF4E, NXNL2, HCAR1, NUDT19, RP11-395B20.2, KLRD1, LCLAT1, CYSLTR1, PHIP, ASB14, TPH2, LINC02898, AMD1P4, NIBAN3, CFAP69, POTEC, KCNE4, HSPE1-MOB4,
STRN3, TMEM236, TECRL, ALPK1, IAH1, DAAM1, ZNF480, PTBP2, SLC9A4, RO60, ANKRD10, CASP2, RP11-20I6.1, RP4-635E18.9, ETNK1, OCLN, KCNK6, PARP15, ANKLE1, NANOG, MRPL42, AP002962.1, ADH4, UBA6, TPTEP1,
GALR1, CHP1, DELEC1, CRYBG1, MTPAP, TLK1, ACSM2A, HMGB1, NUP107, C1orf56, RP1-76C18.1, SLC25A45, MMS22L, ZNF286A, HYAL4, ATP6V0D2, FAM76A, CASP14, MDM4, NHSL1, LY9, CTD-2195M18.2, WRN, MMP16, NUP43,
SLFN12L, PKD1L2, C2CD4A, IGDCC4, AKR1B15, WTAP, GGT6, LYL1, DYNAP, STXBP4, BAZ2B, F2RL3, C4BPB, TMEM33, WFDC11, PRDM7, SLC30A2, CCDC90B, ALG11, KLRK1, PCDHB11, HELB, FBXO48, NPFFR1, RP11-568K15.1,
INTS6, RP11-460G11.2, NUGGC, SPATA6L, ZNF121, CRACR2A, SPN, USHBP1, HTN3, DCP2, SSR1, GCSAML, ARID2, C18orf54, TMEM212, ZNF829, THUMPD1, BZW1, PAFAH1B2, INSL6, TRAPPC3L, TOGARAM2, MCTP2, PABPC1P11, GADL1,
PTPN7, KCNA7, FYB2, IYD, MYOM3, CABP4, AL365202.1, CRLF3, MTF2, LILRA2, RP11-386I23.1, SAG, ZNF518B, POGLUT1, TLCD2, TRIM72, CA5A, SH2D3A, TMEM182, CCDC122, APELA, UGT2A1, OPHN1, RARS1, CEP112,
PSMA2, CBX5, SIGLEC10, PLA2G2D, NCMAP, PCDHA4, RP11-484L7.2, ADGRE2, GNAI3, C1orf167, RP11-3B12.4, C4orf36, TMPRSS4, G6PC1, RNF125, SLC5A1, PPP6R3, TMEM154, RIN2, PCBD2, TRIM73, ZNF292, XKR5, RP11-44F14.1, MYLK3,
GABPB2, DCLRE1C, EFCAB3, MYCBPAP, HSD17B2, OPRD1, ORC4, ALG10B, CTC-281F24.3, PRRG4, SEC14L6, REST, RP11-286N22.8, SEC22B, ZNF891, LRRC74B, ZNF793, CSTF1, FAM171B, CCL28, OLA1P3, EYA3, SLC47A1, MZB1, RASEF,
RP11-515E23.1, ZNF284, PTGIR, GRM6, ZFP42, ACKR2, EIF1AY, TRA2A, SYT14, ADGRF1, ANKRD20A19P, FMO5, HNRNPA1P54, RP11-15G8.1, IL2RA, B3GALT1, CA5B, ZNF716, ANP32E, PRPF38A, PAN3, GSDMA, TSPAN10, LCOR, RP11-229P13.2,
OR7E148P, SRSF3, LLPH, OR7D2, CAPZA1, CFAP221, ACOT11, SAR1A, HERC2P8, HERC2P5, RP11-33B1.1, ZNF670-ZNF695, SET, KYNU, TMEM40, MARCKS, YWHAQP5, TNRC6B, ASB4, KLHL28, SLC14A2, AL023806.1, TOR1AIP2, WNK3, HDX,
RP11-153I24.5, TCEANC2, ACSM2B, ZNF587, RANBP17, ZFP82, FCRL1, ZNF615, MIER1, MMADHC, MAPK1IP1L, ZC3H12D, RP11-749H20.3, SKINT1L, ZBTB8B, MORC4, AC008565.1, CYP4F8, AC109486.1, CYSLTR2, CHP2, RP11-10O17.1, AC156455.2, MTO1, ASB3

Transcription factor: ZNF765 (zinc finger protein 765)
